Organism: Homo sapiens
Source: ChEA3 tissue library, circulatory
Content: genes co-expressed with the factor in samples of this tissue

Co-expressed genes (300):
GPC1 PARP3 CERCAM SEPTIN9 POFUT2 RCN3 SMIM10L2B C3orf18 PCDHGA12 ECM1 CAPN5 FZD2 ZNF497 LHPP CEND1 NCDN LOXL2 TRPV2 MAN2B2 CDC42EP2 SMPD1 RARG TGFBR3L MMP17 LRP3
B3GNT9 VASN MAPRE3 ERGIC1 NUMBL PHLDA3 SYDE1 MAP1A CLEC11A FKBP10 ANKRD34A MICAL1 ARSA P4HB CNTNAP1 TSPAN4 RUSF1 KIF7 MAMSTR EFEMP2 ERBB2 COL6A1 PLOD1 ANKRD35 COL6A2
RAB3A ABL1 DOK1 DNAAF8 PLIN3 RNF112 BET1L ATP6V1G2 NID2 PRKCA GLI2 PLPPR2 SLC35B2 CHID1 MXRA8 VSIR MXRA7 SV2A GALNT2 C11orf24 SLC39A13 GPR176 SIL1 AP2A1 LGALS3BP
ERCC2 RRAS PCOLCE CBR1 TMEM8B ZBTB4 LARP6 UFSP1 ORMDL3 RIN1 RTL8C NPR2 PELI3 PDLIM2 RNH1 PLXNA1 FAH IQSEC2 LOXL3 PLXNB2 BACE1 SPRN PIANP GMPPA AL513122.1
FAM131B EXT1 ACOX2 AC145212.2 PLCD1 SLC16A3 IGSF8 AC090958.5 COPS7A CD99L2 C11orf68 SLC1A1 SCARF2 SLC13A3 AJM1 LOXL1 COPZ2 MRGPRF DAGLB NAALADL1 BMERB1 PIK3R2 TBL2 IGFBP6 GGT7
TTC7A EVI5L TADA3 CRAT RHBDF1 YIF1A PPP2R5B CHPF2 CCBE1 CLIP3 FAM20C SLC35C1 NIBAN2 AL034550.1 MDGA1 JOSD2 MEIS3P1 VKORC1 IGFBP4 CREB3L1 EVC PITPNM1 CIMAP1C MAGEE1 OSBPL5
PCBP4 BRD3OS AMPD2 PLOD3 LASP1 PLXNA3 SIDT2 NAGLU BRSK1 TEKTIP1 PCDHGB5 KDELR3 CYTH3 NBL1 SNPH CTIF MRC2 FKBP8 FTCD LRP10 ZNF703 TSKS SSH3 PCDHGC3 SHB
SLC25A43 ADGRB2 RABAC1 AVPI1 TMEM59L CTF1 A4GALT CBLN3 IFNWP2 CST3 DOK4 ZNF668 HIPK4 PDLIM7 COL1A2 TMEM256-PLSCR3 GJD3 SLC38A12 TM9SF1 SELENOM EARS2 HSPB6 ASMTL TMEM115 ZBTB47
LRRC73 FMN2 PPDPF NRBP2 MEIS3 TRIP6 SLC39A7 CYGB ABCA2 PC TPBG P3H4 CD276 ZSCAN12P1 STAC SDF4 ASB1 TMED9 STC2 NR1H2 CORO2B CD248 PRAF2 ADAMTS2 SCYL1
TRIM32 FAM86DP ATP6V1B1 NLGN2 THAP8 SRXN1 MAPK7 B4GALT7 GPAA1 RECK SH3BP5L CNOT12 TFE3 TNFRSF1A IFI27L2 PPIEL CDK20 HDAC11 PI4K2A RCOR2 SLC38A10 TEF NT5C1B NDST2 ADAMTS13
NRSN2 PYCR1 SDC3 MMP24OS CLMP AL513122.2 DBNL TESK1 GYS1 FAM234A ABCD1 SLC2A10 RUSC2 TSSK6 CACNB1 BCL3 PORCN TMEM42 RGMB KCNE5 ARHGAP1 STBD1 FAM86MP CCDC89 GSDME
SLC1A5 PEX19 GDI1 TM6SF2 FXR2 LINC02693 GPR153 TMEM129 TCTA CCR10 AGPAT1 DRAP1 HIC1 CT62 CLSTN1 ATP5MF-PTCD1 DCTN1 CCDC136 NACC2 TRNP1 TMEM234 RAB3B IPO13 ADAMTS1 SNX33

Transcription factor: AHRR (aryl hydrocarbon receptor repressor)
